Relations of Homo sapiens DCTN2 in curated interaction databases, through Pathway Commons

DCTN2 interacts with AAK1 (IntAct/BioGRID) [PMID 32707033]; ABI2 (IntAct/BioGRID) [PMID 32296183]; ACBD3 (BioGRID) [PMID 35831314]; ACTB (IntAct/BioGRID) [PMID 26496610, 35271311]; ACTC1 (BioGRID) [PMID 30890647]; ACTG1 (BioGRID) [PMID 35271311]; ACTR10 (IntAct/BioGRID) [PMID 22863883, 26186194, 27173435, 28514442, 33961781, 35271311]; ACTR1A (IntAct/BioGRID) [PMID 20360068, 22863883, 22939629, 26186194, 26344197, 27173435 and 5 more]; ACTR1B (IntAct/BioGRID) [PMID 22863883, 22939629, 26186194, 26344197, 27173435, 28514442 and 3 more]; AHI1 (IntAct/BioGRID) [PMID 27173435]; AKAP9 (BioGRID) [PMID 34079125]; AKR7A2 (BioGRID) [PMID 33961781]; ALDH16A1 (BioGRID) [PMID 35271311]; ALMS1 (BioGRID) [PMID 34079125]; ANKRD28 (BioGRID) [PMID 34079125]; APP (IntAct) [PMID 32814053]; ARFGEF1 (BioGRID) [PMID 35831314]; ARHGEF10 (BioGRID) [PMID 34079125]; ARHGEF12 (BioGRID) [PMID 34079125]; ARMC1 (BioGRID) [PMID 26344197]; ARMC5 (BioGRID) [PMID 35687106]; ATXN3 (BioGRID) [PMID 30455355]; AURKB (IntAct/BioGRID) [PMID 32707033]; BAP1 (BioGRID) [PMID 35446349]; BCAS2 (BioGRID) [PMID 34079125].
DCTN2 interacts with BCR (BioGRID) [PMID 34079125]; BICD1 (IntAct/HPRD) [PMID 17139249]; BICD2 (BioGRID/HPRD) [PMID 11483508, 22956769, 34079125]; BLOC1S1 (IntAct/BioGRID) [PMID 32296183]; BLOC1S2 (IntAct/BioGRID) [PMID 32296183]; BLOC1S6 (IntAct/BioGRID) [PMID 25416956]; BORCS6 (IntAct/BioGRID) [PMID 26186194, 28514442, 32296183, 33961781, 34079125]; C19orf44 (BioGRID) [PMID 34079125]; CALM1 (BioGRID) [PMID 10827182]; CALM2 (BioGRID) [PMID 10827182]; CALM3 (BioGRID) [PMID 10827182]; CAMK2A (IntAct/BioGRID) [PMID 27173435]; CAPRIN1 (BioGRID) [PMID 35831314]; CAPZA1 (IntAct/BioGRID) [PMID 27173435, 33961781, 35271311]; CAPZA2 (IntAct/BioGRID) [PMID 26186194, 26496610, 27173435, 28514442, 33961781, 35271311]; CAPZB (IntAct/BioGRID) [PMID 26344197, 27173435, 33961781, 35271311]; CCAR1 (BioGRID) [PMID 26344197]; CCDC138 (IntAct/BioGRID) [PMID 26186194, 28514442, 33961781, 34079125]; CCDC14 (DIP) [PMID 26297806]; CCDC172 (IntAct/BioGRID) [PMID 25416956, 31515488]; CCDC22 (BioGRID) [PMID 34079125]; CCND2 (BioGRID) [PMID 27371349]; CCNF (BioGRID) [PMID 36114006]; CDC5L (IntAct/BioGRID) [PMID 20467437]; CDCA5 (BioGRID) [PMID 31010829].
DCTN2 interacts with CDK5RAP2 (BioGRID) [PMID 34079125]; CENPH (IntAct/BioGRID) [PMID 32296183, 34079125]; CEP131 (BioGRID) [PMID 34079125]; CEP152 (BioGRID) [PMID 34079125]; CEP192 (BioGRID) [PMID 34079125]; CEP350 (BioGRID) [PMID 34079125]; CEP44 (IntAct/BioGRID) [PMID 26638075, 32296183, 34079125]; CEP55 (BioGRID) [PMID 34079125]; CEP63 (IntAct/DIP) [PMID 26297806]; CEP72 (BioGRID) [PMID 34079125]; CFTR (IntAct/BioGRID) [PMID 26618866, 36012204]; CHD4 (BioGRID) [PMID 35831314]; CHMP4C (BioGRID) [PMID 31586073]; CKB (BioGRID) [PMID 34079125]; CLASP1 (BioGRID) [PMID 35271311]; CLASP2 (BioGRID) [PMID 35271311]; CLIP1 (BioGRID) [PMID 35271311]; CNOT10 (BioGRID) [PMID 34079125]; CNTROB (BioGRID) [PMID 34079125]; COG3 (IntAct/BioGRID) [PMID 32296183]; COQ8A (IntAct/BioGRID) [PMID 32707033]; CPVL (BioGRID) [PMID 33961781]; CSPP1 (IntAct/BioGRID) [PMID 26186194, 28514442]; CUL3 (IntAct/BioGRID) [PMID 21145461]; CYLD (BioGRID) [PMID 27591049, 31067453].
DCTN2 interacts with DBN1 (IntAct/BioGRID) [PMID 26496610]; DCTN1 (BIND/IntAct/BioGRID/HPRD) [PMID 10671518, 12401177, 15580264, 22939629, 22956769, 26186194 and 8 more]; DCTN3 (IntAct/BioGRID/HPRD) [PMID 10671518, 22863883, 22939629, 26186194, 27173435, 28514442 and 3 more]; DCTN4 (IntAct/BioGRID/HPRD) [PMID 10671518, 22863883, 26186194, 26344197, 27173435, 28514442 and 4 more]; DCTN5 (IntAct/BioGRID) [PMID 26186194, 26344197, 27173435, 28514442, 33961781, 35271311 and 1 more]; DCTN6 (IntAct/BioGRID) [PMID 26186194, 27173435, 28514442, 33961781]; DDX23 (BioGRID) [PMID 35831314]; DEFB127 (IntAct/BioGRID) [PMID 28514442]; DIAPH3 (BioGRID) [PMID 34079125]; DISC1 (IntAct/BioGRID) [PMID 17043677, 31413325]; DLG5 (BioGRID) [PMID 34079125]; DNAH10 (BioGRID) [PMID 34079125]; DNAJA2 (BioGRID) [PMID 34079125]; DNAJC2 (BioGRID) [PMID 33957083]; DNAJC8 (BioGRID) [PMID 33957083]; DNM1L (IntAct/BioGRID) [PMID 29128334]; DUSP13A (BioGRID) [PMID 27432908]; DUSP13B (BioGRID) [PMID 27432908]; DUSP19 (BioGRID) [PMID 27432908]; DUSP28 (BioGRID) [PMID 27432908]; DYNC1H1 (IntAct/BioGRID) [PMID 26344197, 26496610, 35271311]; DYNC1I1 (BioGRID) [PMID 22956769, 28718761]; DYNC1I2 (BioGRID) [PMID 28718761, 34079125, 35271311]; DYNC1LI1 (BioGRID) [PMID 34079125, 35271311]; DYNC1LI2 (BioGRID) [PMID 28718761, 35271311].
DCTN2 interacts with DYNLL1 (BioGRID) [PMID 35271311]; DYNLL2 (BioGRID) [PMID 35271311]; DYNLRB1 (BioGRID) [PMID 22939629]; DYRK1A (BioGRID) [PMID 30773093]; DYRK3 (IntAct/BioGRID) [PMID 32707033]; EDRF1 (BioGRID) [PMID 34079125]; EGFR (IntAct/BioGRID) [PMID 20029029, 31980649]; EGLN3 (BioGRID) [PMID 26972000]; EHBP1 (BioGRID) [PMID 34079125]; ELOVL1 (BioGRID) [PMID 35271311]; EMILIN1 (BioGRID) [PMID 17609108]; EML4 (BioGRID) [PMID 35831314]; ENTR1 (BioGRID) [PMID 34079125]; EP300 (BioGRID) [PMID 33742100]; ERC1 (BioGRID) [PMID 34079125]; ESR1 (IntAct) [PMID 25604459]; ESR2 (IntAct) [PMID 25604459]; EXD2 (IntAct/BioGRID) [PMID 26186194, 28514442]; EXOC4 (BioGRID) [PMID 34079125]; FAF1 (BioGRID) [PMID 28443643]; FBXO28 (IntAct/BioGRID) [PMID 26186194, 28514442, 33961781]; FLII (BioGRID) [PMID 35831314]; FLNB (BioGRID) [PMID 22863883]; FXR1 (IntAct/DIP/BioGRID) [PMID 21653829, 26297806]; FXR2 (IntAct/BioGRID) [PMID 21653829].
DCTN2 interacts with FZR1 (BioGRID) [PMID 33306668]; GADD45A (IntAct/BioGRID/HPRD) [PMID 16189514, 21988832, 32296183]; GADD45G (IntAct/BioGRID) [PMID 32296183]; GBF1 (BioGRID) [PMID 31519766]; GCC2 (BioGRID) [PMID 34079125]; GNAO1 (IntAct/BioGRID/HPRD) [PMID 16169070]; GOLM1 (IntAct/BioGRID/HPRD) [PMID 16169070]; GRB2 (IntAct/BioGRID) [PMID 20936779]; GSK3B (HPRD) [PMID 17139249]; H2BC21 (BioGRID) [PMID 35271311]; H2BC5 (IntAct/BioGRID) [PMID 30021884]; HAPSTR1 (BioGRID) [PMID 35776542]; HAUS1 (IntAct/BioGRID) [PMID 25416956, 27107012]; HAUS5 (BioGRID) [PMID 34079125]; HAUS8 (BioGRID) [PMID 34079125]; HECTD1 (BioGRID) [PMID 34079125]; HEXIM1 (BioGRID) [PMID 29845934]; HGS (BioGRID) [PMID 19019082]; HNRNPU (BioGRID) [PMID 35831314]; HSCB (BioGRID) [PMID 33957083]; HSP90AB1 (BioGRID) [PMID 22939629]; HSPA1A (BioGRID) [PMID 32687490]; HSPA1B (BioGRID) [PMID 32687490]; HSPA7 (BioGRID) [PMID 32687490]; HTT (IntAct) [PMID 17500595, 32814053].
DCTN2 interacts with IARS2 (BioGRID) [PMID 34079125]; IFI16 (BioGRID) [PMID 31665637]; IFT57 (BioGRID) [PMID 34079125]; IFT74 (BioGRID) [PMID 34079125]; IKBKE (IntAct) [PMID 17353931]; INAVA (IntAct/BioGRID) [PMID 28514442]; JUN (IntAct) [PMID 25609649]; KBTBD4 (BioGRID) [PMID 33417871]; KCNA5 (BioGRID) [PMID 16051887]; KIF11 (BioGRID) [PMID 34079125]; KIF15 (BioGRID) [PMID 34079125]; KIF1B (BioGRID) [PMID 34079125]; KIF3A (BioGRID) [PMID 34079125]; KIFC3 (IntAct/BioGRID) [PMID 25416956, 32296183]; KLHL2 (IntAct/BioGRID) [PMID 26186194, 28514442, 33961781]; KPNA2 (BioGRID) [PMID 21988832, 35831314]; KRT19 (BioGRID) [PMID 34079125]; LARP7 (BioGRID) [PMID 29845934]; LEO1 (BioGRID) [PMID 22863883]; LMNB1 (BioGRID) [PMID 22863883]; MAB21L2 (IntAct/BioGRID) [PMID 30833792]; MAK (IntAct/BioGRID) [PMID 32707033]; MAPK6 (IntAct/BioGRID) [PMID 21900206]; MAPK8IP3 (BioGRID) [PMID 33961781]; MAPRE1 (IntAct/BioGRID) [PMID 26496610, 27173435, 35271311].
DCTN2 interacts with MAPRE3 (IntAct/BioGRID) [PMID 27107012]; MAPT (IntAct) [PMID 21339331, 26269332, 35063084]; MARCKSL1 (BioGRID/HPRD) [PMID 10827182]; MATR3 (BioGRID) [PMID 35831314]; MCFD2 (BioGRID) [PMID 26344197]; MCM4 (BioGRID) [PMID 22939629]; MCM6 (BioGRID) [PMID 22939629]; MCM7 (BioGRID) [PMID 22939629]; MED29 (BioGRID) [PMID 34079125]; MED4 (IntAct/BioGRID) [PMID 25281560]; MEN1 (BioGRID) [PMID 35850772]; MEPCE (BioGRID) [PMID 29845934]; MIS18A (IntAct/BioGRID) [PMID 28514442, 33961781]; MOB3C (BioGRID) [PMID 37536630]; MPHOSPH9 (BioGRID) [PMID 34079125]; MTA2 (BioGRID) [PMID 35831314]; MYC (BioGRID) [PMID 35013218]; MYH10 (BioGRID) [PMID 35831314]; MYO18A (IntAct/BioGRID) [PMID 26496610]; MYO19 (IntAct/BioGRID) [PMID 26496610]; MYO5C (BioGRID) [PMID 34079125]; MYO6 (BioGRID) [PMID 26950368]; N4BP2 (BioGRID) [PMID 34079125]; NASP (BioGRID) [PMID 35831314]; NCAPG (BioGRID) [PMID 35831314].
DCTN2 interacts with NCKAP5L (BioGRID) [PMID 34079125]; NDEL1 (BioGRID) [PMID 14970193]; NEK4 (IntAct/BioGRID) [PMID 25798074]; NFX1 (BioGRID) [PMID 31059266]; NIN (IntAct/BioGRID) [PMID 26638075, 28718761]; NINL (IntAct/BioGRID) [PMID 26485645, 27173435]; NTRK1 (BioGRID) [PMID 25921289]; NUF2 (BioGRID) [PMID 34079125]; NUP43 (BioGRID) [PMID 22863883]; NUP88 (BioGRID) [PMID 34079125]; NXF1 (BioGRID) [PMID 22658674]; OFD1 (BioGRID) [PMID 34079125]; OGT (BioGRID) [PMID 32994395]; PAFAH1B1 (BioGRID) [PMID 11889140]; PASK (BioGRID) [PMID 34079125]; PCNT (BioGRID) [PMID 34079125]; PDCD6 (IntAct/DIP) [PMID 26950892]; PDGFD (IntAct/BioGRID) [PMID 28514442]; PDIA4 (BioGRID) [PMID 35831314]; PDZD8 (BioGRID) [PMID 35271311]; PEBP1 (BioGRID) [PMID 34079125]; PEX5 (BioGRID) [PMID 34079125]; PHB1 (BioGRID) [PMID 27025967]; PIBF1 (DIP) [PMID 26297806]; PJA2 (BioGRID) [PMID 34079125].
DCTN2 interacts with PLEKHA4 (BioGRID) [PMID 31091453]; PML (BioGRID) [PMID 34795231]; POLR2A (BioGRID) [PMID 22939629, 26344197]; POLR2D (BioGRID) [PMID 22939629]; PPP4R3A (BioGRID) [PMID 35831314]; PPP6R1 (BioGRID) [PMID 34079125]; PRKCI (BioGRID) [PMID 35831314]; PRKCSH (BioGRID) [PMID 35831314]; PRKN (BioGRID) [PMID 35987950]; PRMT1 (BioGRID) [PMID 34728620]; PRMT5 (BioGRID) [PMID 35831314]; PRNP (BioGRID) [PMID 36543142]; PSMA1 (BioGRID) [PMID 26344197, 35831314]; PSMA2 (BioGRID) [PMID 26344197]; PSMA3 (BioGRID) [PMID 35831314]; PSMA5 (BioGRID) [PMID 26344197]; PSMB6 (BioGRID) [PMID 26344197]; PSMC1 (BioGRID) [PMID 26344197]; PSMC2 (BioGRID) [PMID 22939629, 34079125]; PSMC4 (BioGRID) [PMID 22939629, 34079125]; PSMC5 (BioGRID) [PMID 34079125]; PSMD1 (BioGRID) [PMID 22939629]; PSMD12 (BioGRID) [PMID 34079125]; PSMD4 (BioGRID) [PMID 22939629]; PTMA (BioGRID) [PMID 35271311].
DCTN2 interacts with RAB11A (BioGRID) [PMID 34079125]; RAB6A (HPRD) [PMID 12401177]; RABEP1 (BioGRID) [PMID 22863883]; RABGEF1 (IntAct/BioGRID) [PMID 32296183]; RANBP9 (BioGRID) [PMID 22939629]; RBBP4 (BioGRID) [PMID 34079125, 35831314]; RBM25 (BioGRID) [PMID 35831314]; RBM39 (BioGRID) [PMID 28302793]; RECQL4 (BioGRID) [PMID 29229926]; RGPD5 (BioGRID) [PMID 34079125]; RGPD6 (BioGRID) [PMID 34079125]; RIC8A (IntAct/BioGRID) [PMID 28514442]; RINT1 (IntAct/BioGRID) [PMID 32296183]; RNF181 (BioGRID) [PMID 29511261]; RPGR (HPRD) [PMID 16043481]; RPS16 (BioGRID) [PMID 35271311]; RPS19BP1 (IntAct/BioGRID) [PMID 28514442]; RTN3 (BioGRID) [PMID 34079125]; RUFY1 (BioGRID) [PMID 36282215]; RUVBL1 (BioGRID) [PMID 34079125]; SAE1 (BioGRID) [PMID 35271311]; SALL1 (BioGRID) [PMID 34079125]; SCLT1 (IntAct/BioGRID) [PMID 26638075]; SEC16A (BioGRID) [PMID 34079125]; SEH1L (BioGRID) [PMID 22863883].
DCTN2 interacts with SHANK3 (IntAct/BioGRID) [PMID 21653829]; SHMT2 (BioGRID) [PMID 26344197]; SIRT2 (BioGRID) [PMID 34079125]; SMARCC1 (BioGRID) [PMID 26344197]; SMARCC2 (BioGRID) [PMID 26344197]; SMARCD1 (IntAct/BioGRID) [PMID 32296183]; SMC2 (BioGRID) [PMID 35831314]; SMC4 (BioGRID) [PMID 35831314]; SMURF1 (BioGRID) [PMID 23184937]; SNAP25 (IntAct) [PMID 23374344]; SNRPA1 (BioGRID) [PMID 22939629]; SNW1 (IntAct/BioGRID) [PMID 20467437]; SOD1 (IntAct) [PMID 21252941]; SOX2 (BioGRID) [PMID 34732716]; SPAG5 (BioGRID) [PMID 34079125]; SPC24 (BioGRID) [PMID 34079125]; STRN4 (BioGRID) [PMID 22939629]; TAF6 (BioGRID) [PMID 35831314]; TAGLN (IntAct) [PMID 32774160]; TBK1 (BioGRID) [PMID 34079125]; TBKBP1 (BioGRID) [PMID 34079125]; TCHP (BioGRID) [PMID 34079125]; TEDC1 (BioGRID) [PMID 34079125]; TENT5C (BioGRID) [PMID 32963011]; THOC7 (BioGRID) [PMID 34079125].
DCTN2 interacts with TIPARP (BioGRID) [PMID 35439318]; TNIK (IntAct/BioGRID) [PMID 32707033]; TNIP2 (BioGRID) [PMID 27609421]; TOMM22 (BioGRID) [PMID 34079125]; TP53 (BioGRID) [PMID 15004035]; TPM4 (BioGRID) [PMID 22939629]; TRIM11 (BioGRID) [PMID 26186194]; TRIM67 (BioGRID) [PMID 36215168]; TRMT1L (BioGRID) [PMID 26186194]; TSC1 (IntAct/BioGRID) [PMID 21653829]; TSG101 (IntAct) [PMID 19549727]; TSSK1B (IntAct/BioGRID) [PMID 32707033]; TUBB4B (BioGRID) [PMID 35271311]; TWF1 (IntAct/BioGRID) [PMID 20360068, 32707033]; TXLNB (IntAct/BioGRID) [PMID 32296183]; UBC (BioGRID) [PMID 16196087]; UBE2L6 (BioGRID) [PMID 27684187]; UBE2M (BioGRID) [PMID 28581483]; UBE4A (BioGRID) [PMID 35831314]; UBQLN2 (BioGRID) [PMID 30442662]; UPF3B (BioGRID) [PMID 35831314]; UQCRH (IntAct/BioGRID) [PMID 28514442]; USHBP1 (IntAct/BioGRID) [PMID 32296183]; USO1 (HPRD) [PMID 12401177]; USP15 (BioGRID) [PMID 35831314].
DCTN2 interacts with VIRMA (BioGRID) [PMID 29507755]; VPS33A (IntAct) [PMID 32814053]; VPS50 (BioGRID) [PMID 34079125]; VTI1B (IntAct/BioGRID) [PMID 27173435]; WASHC2A (BioGRID) [PMID 34079125]; WASHC2C (BioGRID) [PMID 34079125]; WDHD1 (BioGRID) [PMID 35831314]; WDR62 (DIP) [PMID 26297806]; ZNF518A (IntAct/BioGRID) [PMID 27705803]; ZNF598 (BioGRID) [PMID 28685749]; ZRANB1 (BioGRID) [PMID 35944360]; ZW10 (HPRD) [PMID 9700164].